Disease: Liddle syndrome
Species: Mus musculus
Database: Rat Genome Database disease ontology annotations
Description: A renal tubular transport disease that is characterized by hypertension and hypokalemia caused by dysregulation of epithelial sodium channels causing over expression of the channel.
Identifier: DOID:0050477
Synonyms: Liddle's syndrome; LIDLS; pseudoaldosteronism
Parent terms: is a syndrome; is a renal tubular transport disease
Child terms with annotated genes: Liddle Syndrome 1 (1); Liddle Syndrome 2 (1); Liddle Syndrome 3 (1)
Evidence codes: IAGP association of genotype and phenotype; IMP mutant phenotype; ISO sequence orthology

Genes annotated directly (4):
- Ren1 (renin 1 structural): ISO from CTD PMID:12185466
- Scnn1a (sodium channel, nonvoltage-gated 1 alpha): ISO from CTD PMID:23348737
- Scnn1b (sodium channel, nonvoltage-gated 1 beta): IAGP from MouseDO; IMP PMID:10589691; ISO from ClinVar PMID:12714866; 1 more
- Scnn1g (sodium channel, nonvoltage-gated 1 gamma): ISO PMID:7550319
